# aconitate decarboxylase activity

Organism: Sus scrofa
Source: Gene Ontology annotations
Aspect: molecular function
Evidence codes: IBA biological aspect of ancestor; IEA electronic annotation

Catalysis of the reaction: cis-aconitate + H+ = CO2 + itaconate.

Genes annotated directly (1):
- ACOD1 (aconitate decarboxylase 1): enables, IEA; IBA

Identifier: GO:0047613
Parent terms: is a carboxy-lyase activity
